STK39 (serine/threonine kinase 39)
Homo sapiens, PTMsigDB

Category: kinase substrate sites from in vitro kinase-to-phosphosite screens

Substrates and sites (4):
- FASN (fatty acid synthase): S286
- HCK (HCK proto-oncogene, Src family tyrosine kinase): Y501
- MAPRE1 (microtubule associated protein RP/EB family member 1): Y268
- STK39 (serine/threonine kinase 39): S429; S366
